# cell-matrix adhesion involved in ameboidal cell migration

Organism: Bos taurus
Source: Gene Ontology annotations
Aspect: biological process
Evidence codes: IEA electronic annotation

The binding of a cell to the extracellular matrix that contributes to the directed movement of an ameboid cell.

Genes annotated directly (2):
- ITGA4 (integrin subunit alpha 4): involved in, IEA
- ITGB7 (integrin subunit beta 7): involved in, IEA

Identifier: GO:0003366
Parent terms: is a cell-matrix adhesion; part of ameboidal-type cell migration
